body wall muscle development variant WBPhenotype:0000861
Caenorhabditis elegans, WormEnrichr library RNAi Phenotypes WormBase 2018

Set type: genes associated with a phenotype

Genes (12):
- spn-4 (RRM domain-containing protein)
- hlh-1 (Myoblast determination protein 1 homolog)
- sknr-1 (BZIP domain-containing protein)
- epi-1 (Laminin-like protein epi-1)
- tads-1 (Replication termination factor 2)
- skn-1 (BZIP domain-containing protein;Protein skinhead-1)
- pal-1 (Homeobox protein pal-1)
- lam-1 (Laminin subunit beta-1)
- fhod-1 (FH1/FH2 domain-containing protein 3;FH1/FH2 domain-containing protein 3-like;Formin HOmology Domain)
- lam-2 (Laminin-like protein lam-2)
- nhr-40 (Nuclear hormone receptor family member nhr-40)
- lam-3 (Laminin subunit alpha lam-3)
